Organism: Homo sapiens
Source: GenCC gene-disease validity submissions

Genes (1):
- FHL1 (four and a half LIM domains 1): supportive (x-linked, Orphanet) PMID:18179901

Disease: X-linked scapuloperoneal muscular dystrophy
Identifier: MONDO:0010400
